Organism: Rattus norvegicus
Source: Alliance of Genome Resources disease annotations
Evidence codes: IEA electronic annotation

Associated genes (1):
- Atp6v0c (ATPase H+ transporting V0 subunit C): implicated via orthology, IEA based on ATP6V0C (Hsa), Vha16-3 (Dme)

Disease: early-onset epilepsy 3
An epilepsy characterized by infantile or childhood onset of various types of seizures with variable global developmental delay and intellectual disability that has material basis in heterozygous mutation in the ATP6V0C gene on chromosome 16p13.3.
Identifier: DOID:0070472
Synonyms: early-onset epilepsy 3 with or without developmental delay; EPEO3
Parent terms: is a autosomal dominant disease; is a early-onset epilepsy
